GO term: ADP-D-ribose modification-dependent protein binding
Species: Gallus gallus
Database: Gene Ontology annotations
Description: Binding to a protein upon ADP-ribosylation of the target protein.
Identifier: GO:0160002
Parent terms: is a modification-dependent protein binding
Child terms with annotated genes: poly-ADP-D-ribose modification-dependent protein binding (3)
Aspect: molecular function
Evidence codes: IEA electronic annotation; ISS sequence or structural similarity

Genes annotated directly (2):
- APLF (aprataxin and PNKP like factor): enables, IEA
- H2AFYMACROH2A1 (macroH2A.1 histone): enables, ISS

Further genes annotated to more specific terms (3):
CGAS, CHD1L, HTATSF1
